Organism: Homo sapiens
Source: Gene Ontology annotations
Aspect: biological process
Evidence codes: IBA biological aspect of ancestor; IDA direct assay; IEA electronic annotation; IMP mutant phenotype

Genes annotated directly (10):
- ARSA (arylsulfatase A): involved in, IDA PMID:11919180
- GLB1 (galactosidase beta 1): involved in, IMP PMID:31720227; IEA
- GM2A: involved in, IDA PMID:11707436; IDA PMID:30988135; IEA; IBA
- HEXA (hexosaminidase subunit alpha): involved in, IDA PMID:8123671; IDA PMID:8672428; IDA PMID:9694901; IBA
- HEXB (hexosaminidase subunit beta): involved in, IDA PMID:8123671; IDA PMID:8672428; IBA
- NEU1 (neuraminidase 1): involved in, IBA
- NEU2 (neuraminidase 2): involved in, IDA PMID:14613940; IDA PMID:22228546; IBA; IEA
- NEU3 (neuraminidase 3): involved in, IDA PMID:10861246; IDA PMID:11298736; IDA PMID:15847605; IDA PMID:17334392; 2 more
- NEU4 (neuraminidase 4): involved in, IDA PMID:15213228; IDA PMID:15847605; IBA; IEA
- PSAP (prosaposin): involved in, IDA PMID:19224915

GO term: ganglioside catabolic process
The chemical reactions and pathways resulting in the breakdown of ganglioside, a ceramide oligosaccharide carrying, in addition to other sugar residues, one or more sialic residues.
Identifier: GO:0006689
Synonyms: ganglioside breakdown; ganglioside catabolism; ganglioside degradation
Parent terms: is a ganglioside metabolic process; is a glycosphingolipid catabolic process; is a ceramide catabolic process
